Organism: Sus scrofa
Source: Gene Ontology annotations
Aspect: cellular component
Further genes annotated only to more specific terms: 18432
Evidence codes: IEA electronic annotation; ND no data

Genes annotated directly (2):
- MIR105-1 (microRNA mir-105-1): located in, IEA
- MIR105-2 (microRNA mir-105-2): located in, IEA

Genes annotated directly: is active in, ND (10):
ARMCX2, DENND11, F1RM21, FAM43A, I3LI30, ITGBL1, LHFPL2, LRP11, TMEM158, VSTM2A

GO term: cellular_component
A location, relative to cellular compartments and structures, occupied by a macromolecular machine. There are three types of cellular components described in the gene ontology: (1) the cellular anatomical entity where a gene product carries out a molecular function (e.g., plasma membrane, cytoskeleton) or membrane-enclosed compartments (e.g., mitochondrion); (2) virion components, where viral proteins act, and (3) the stable macromolecular complexes of which gene product are parts (e.g., the clathrin complex).
Identifier: GO:0005575
Synonyms: cell or subcellular entity; cellular component
Child terms with annotated genes: protein-containing complex (5274); cellular anatomical structure (17954)
